# 5-hydroxymethyl-dUMP N-hydrolase activity

Organism: Bos taurus
Source: Gene Ontology annotations
Aspect: molecular function
Evidence codes: IBA biological aspect of ancestor; IEA electronic annotation

Catalysis of the reaction: 5-hydroxymethyl-dUMP + H2O = 2-deoxy-D-ribose 5-phosphate + 5-hydroxymethyluracil.

Genes annotated directly (3):
- DCTD (dCMP deaminase): enables, IEA
- DNPH1 (2'-deoxynucleoside 5'-phosphate N-hydrolase 1): enables, IEA; IBA
- LOC132342133 (2'-deoxynucleoside 5'-phosphate N-hydrolase 1-like): enables, IEA

Identifier: GO:0070694
Parent terms: is a hydrolase activity, hydrolyzing N-glycosyl compounds
